Lrrc6
Mus musculus, miEAA, miRTarBase mature

microRNAs (2):
mmu-miR-1199-5p mmu-miR-434-3p
